farnesyl diphosphate metabolic process
Canis lupus familiaris, Gene Ontology annotations

The chemical reactions and pathways involving farnesyl diphosphate, an intermediate in carotenoid, sesquiterpene, squalene and sterol biosynthesis, as well as a substrate in protein farnesylation.

Identifier: GO:0045338
Synonyms: farnesyl diphosphate metabolism
Parent terms: is a phospholipid metabolic process; is a terpenoid metabolic process
Child terms with annotated genes: trans, trans-farnesyl diphosphate biosynthetic process (1); farnesyl diphosphate catabolic process (1)
Aspect: biological process
Evidence codes: IEA electronic annotation

Genes annotated directly (1):
- FDFT1 (farnesyl-diphosphate farnesyltransferase 1): involved in, IEA

Further genes annotated to more specific terms (2):
- FDPS (farnesyl diphosphate synthase)
- PLPP6 (phospholipid phosphatase 6)
